C17orf102
Homo sapiens, miEAA, miRTarBase mature

microRNAs (31):
hsa-miR-6738-3p, hsa-miR-4769-3p, hsa-miR-940, hsa-miR-6888-3p, hsa-miR-873-5p, hsa-miR-1-3p, hsa-miR-1285-3p, hsa-miR-3120-5p, hsa-miR-5001-3p, hsa-miR-2861, hsa-miR-4652-3p, hsa-miR-6860, hsa-miR-4727-5p, hsa-miR-3187-5p, hsa-miR-4649-3p, hsa-miR-613, hsa-miR-6808-5p, hsa-miR-378g, hsa-miR-6817-5p, hsa-miR-4486, hsa-miR-4743-3p, hsa-miR-5189-5p, hsa-miR-206, hsa-miR-4714-3p, hsa-miR-218-5p,
hsa-miR-612, hsa-miR-6893-5p, hsa-miR-1298-3p, hsa-miR-431-5p, hsa-miR-636, hsa-miR-1827
